# sterol delta7 reductase activity (GO:0009918)

Organism: Homo sapiens
Source: miEAA, GO Annotations indirect mature

microRNAs (15):
- hsa-miR-1268a
- hsa-miR-4747-5p
- hsa-miR-6853-5p
- hsa-miR-5196-5p
- hsa-miR-4766-3p
- hsa-miR-335-5p
- hsa-miR-374b-3p
- hsa-miR-451b
- hsa-miR-425-5p
- hsa-miR-7-5p
- hsa-miR-218-5p
- hsa-miR-7156-3p
- hsa-miR-1268b
- hsa-miR-1260b
- hsa-miR-34a-5p
